Organism: Homo sapiens
Source: Enrichr library PFOCR Pathways 2023
Set type: genes read from a pathway figure of a published paper
Resource: https://pfocr.wikipathways.org/

Genes (13):
- CIB1 (calcium and integrin binding 1)
- FCGR2A (Fc gamma receptor IIa)
- FCGR3
- LYN (LYN proto-oncogene, Src family tyrosine kinase)
- OTP (orthopedia homeobox)
- PLG (plasminogen)
- SAP18 (Sin3A associated protein 18)
- SAP18B
- SRC (SRC proto-oncogene, non-receptor tyrosine kinase)
- TF (transferrin)
- TRF
- VTN (vitronectin)
- VWF (von Willebrand factor)

Gene set: PMC5919962 F1
Study: PMC5919962
